Organism: Drosophila melanogaster
Source: FlyEnrichr library GO Biological Process 2018
Set type: genes annotated to a Gene Ontology biological process

Genes (36):
Cpr60D, Cpr5C, Cpr97Eb, Lcp65Ab1, Cpr65Av, amd, grh, drd, TwdlT, TwdlW, TwdlM, Cpr65Au, Cpr65Aw, TwdlY, Cpr62Ba, Cpr65Az, mmy, pio, TwdlO, TwdlL, Cht12, Cpr50Cb, Cpr65Ay, Lcp65Ab2, Cpr50Ca,
TwdlX, Alas, Cpr73D, Cpr97Ea, TwdlV, TwdlN, Pcp, Apc2, Cpr57A, TwdlZ, Gasp

Gene set: TwdlP
